# leucine-sensitive hypoglycemia of infancy

Organism: Danio rerio
Source: Alliance of Genome Resources disease annotations
Evidence codes: IEA electronic annotation

An amino acid metabolic disorder characterized by development of hypoglycemia after high-protein feedings or leucine infusion that has material basis in heterozygous mutation in the SUR1 gene on chromosome 11p15.1.

Associated genes (2):
- abcc8 (ATP binding cassette subfamily C member 8): implicated via orthology, IEA based on ABCC8 (Hsa)
- abcc8b (ATP binding cassette subfamily C member 8b): implicated via orthology, IEA based on ABCC8 (Hsa)

Identifier: DOID:0112262
Synonyms: leucine-induced hypoglycemia; LIH
Parent terms: is a autosomal dominant disease; is a amino acid metabolic disorder; is a hypoglycemia
